bicarbonate transport
Gallus gallus, Gene Ontology annotations

The directed movement of bicarbonate into, out of or within a cell, or between cells, by means of some agent such as a transporter or pore.

Identifier: GO:0015701
Synonyms: hydrogencarbonate transport
Parent terms: is a transport
Aspect: biological process
Evidence codes: IBA biological aspect of ancestor; IEA electronic annotation; ISS sequence or structural similarity

Genes annotated directly (4):
- CFTR (cystic fibrosis transmembrane conductance regulator): involved in, IBA; IEA
- SLC4A1 (solute carrier family 4 member 1): involved in, IBA; IEA; ISS
- SLC4A3 (solute carrier family 4 member 3): involved in, IBA; IEA
- SLC4A8 (solute carrier family 4 member 8): involved in, IBA; IEA

Genes annotated directly: involved in, IBA (5):
- SLC4A7 (solute carrier family 4 member 7)
- SLC4A5 (solute carrier family 4 member 5)
- SLC4A2 (solute carrier family 4 member 2)
- SLC4A10 (solute carrier family 4 member 10)
- SLC4A9 (solute carrier family 4 member 9)

Genes annotated directly: involved in, IEA (12):
CA4 SLC39A8 BEST4 SLC4A11 SLC39A12 SLC26A6 SLC4A4 SLC39A5 SLC39A10 BEST1 SLC26A3 SLC39A6
